Gene list: Myelomeningocele
Species: Homo sapiens
Database: Enrichr library Rare Diseases AutoRIF Gene Lists
Set type: genes associated with a disease
Resource: https://amp.pharm.mssm.edu/geneshot/

Genes (271):
ABAT, ABCA1, ABO, ABR, ACAP1, ACAP2, ACD, ACE, ADM, ADO, AFF3, AFP, AGA, AHR, ALB, ALDH1A2, ALPP, AMH, AMT, ANG, APOA2, ARC, ARHGAP29, ARID3B, AS3MT,
ATM, BAD, BAX, BDNF, BHMT, BID, BMP4, BOLL, BRAF, BRCA1, C2, C3, C5, C6, C7, CAD, CAPS, CARS1, CASP3, CAST, CBS, CCS, CD34, CD44, CD68,
CDKN2A, CDX2, CEACAM5, CELSR1, CFI, CHAT, CHIA, CHM, CIC, CIT, CITED2, CLC, CNTNAP1, COIL, COL4A5, CPLX3, CRABP1, CRABP2, CREBBP, CRELD1, CRP, CSK, CSN2, CST3, CYP11A1,
CYP26A1, CYP26B1, DACT1, DHFR, DLD, DLK1, DLL3, DNMT3A, EGFR, EP300, EPO, EPOR, ERAS, F2, F5, FAP, FAS, FES, FGF2, FGFR2, FOLH1, FOLR1, FOLR2, FOLR3, FOS,
FUZ, FZD6, G6PD, GAN, GAP43, GCSH, GDA, GDF6, GDNF, GFAP, GFRA1, GLDC, GLI3, GPC5, GPC6, GPX1, GRHL3, GRP, HAL, HES1, HES7, HK1, HLA-A, HLA-B, HMGB1,
HOXB5, HOXB7, HP, IDE, IGF2, IGFBP3, IGHD, ITPA, ITPR1, KDM6B, KIT, KLF4, KLHL27, KRT20, KY, LAT, LEPR, LPP, MAB21L1, MAK, MAL, MALL, MARCKS, MARCKSL1, MARCO,
MBP, MCC, MCU, MEOX2, MIA, MKI67, MNX1, MOS, MPI, MPO, MSC, MSN, MTHFD1, MTHFR, MTRR, MYC, MYOG, NANOG, NCAM1, NGB, NGF, NMS, NODAL, NSF, OLIG2,
PAX1, PAX2, PAX3, PAX6, PAX9, PDGFRA, PGP, PIP, PITX2, PKHD1, POLE, POMC, POR, PORCN, POU5F1, PRICKLE1, PRICKLE2, PRKN, PRL, PTER, PTH, PTK7, PTN, PTPRS, PTS,
PURA, PVR, RAB23, RADIL, RAN, RARA, RARB, RARG, RARS1, REN, RHO, RPE, S100B, SACS, SARS1, SCD, SCRIB, SCT, SEMA7A, SHH, SHROOM3, SIN3A, SLC18A3, SLC19A1, SLC1A6,
SLC25A32, SLC2A1, SLC2A2, SLC2A3, SLC46A1, SMARCC1, SMS, SNED1, SOD1, SOD2, SOX18, SOX2, SPMIP8, SRI, SST, STAM, STAR, STK11, STRA6, TCF3, TEC, TEF, TERT, TF, TJP1,
TNF, TRH, TRIO, TRPM6, TWIST1, TYR, UBC, UCHL1, UCN, UMOD, UPK1B, VANGL1, VANGL2, VEGFA, VHL, VIM, WLS, WNT1, WNT5A, XXYLT1, ZEB1
